Organism: Homo sapiens
Source: TFLink, small-scale evidence

Targets (1):
- EGR1 (early growth response 1): inferred by curator [TRRUST]; PMID 29087512, 21968973

Transcription factor: NKX2-3 (NK2 homeobox 3)
